Gene list: microtubule anchoring
Species: Homo sapiens
Database: Harmonizome dataset GO Biological Process Annotations 2015
Description: Any process in which a microtubule is maintained in a specific location in a cell. (Gene Ontology, GO_0034453)
Link: http://amigo.geneontology.org/amigo/term/GO:0034453
Set type: biological process

Genes (29):
RB1 CEP350 BICD2 AURKB SGO1 CHAMP1 NIN GCC2 BBS4 CENPE CEP57L1 CEP57 PEX14 BICD1 BUB3 NDC80 HOOK3 ZNF207 CAMSAP3 CEP20 SEH1L DAG1 CLASP2 TEX14 PCM1
KNL1 AURKC CEP43 CLASP1
